Organism: Homo sapiens
Source: Harmonizome dataset Pathway Commons Protein-Protein Interactions
Set type: interacting protein
Association: protein-protein associations from low-throughput or high-throughput protein-protein interaction data
Measurement: association by data aggregation

Genes (1344):
MPP1, QARS, SPTBN1, VPS25, HSPA9, GAR1, NDUFS1, CSNK2A1, LRPPRC, NIBAN2, CPNE3, PSMB5, ATP6V1C2, DNM1, NACA, NUP50, SNF8, SNX14, TM9SF1, CNBP, TAP2, LOX, CD2AP, PIK3R2, CBX3,
SCFD2, THOC2, ARF4, SMAP2, CAND1, IDI1, URGCP, RAE1, MYL12B, NUDT3, VTI1A, CADPS2, STX12, NDUFV2, LSM3, TCP1, XPOT, CDK5RAP2, RDX, STON2, RPL10A, USP39, USP15, CD63, KRT1,
GNAI1, SNRPD1, ARF1, STX3, RBM14, PRPF19, HADH, H2AZ2, GEMIN2, RTN3, XRCC5, PSMD13, RPS3, SMAD4, UBE2V1, ATAD3A, DYNC1H1, ARHGEF10L, ARL6IP1, MYH10, MCM4, KLC2, RALA, PA2G4, CTSD,
EMD, FSCN1, DDX1, KLC1, SNRPF, SCAMP2, MAP2K3, HBZ, ALB, SYN2, PIK3R1, NQO1, PSMA4, DYNC1I2, NAV1, U2AF1, CHMP4B, VPS4A, PLS1, EIF3I, RINT1, UNC93B1, RPS18, CAPNS1, CLIC2,
HDAC6, TUBB2A, CISD2, PPP2CA, ITGB4, HNRNPH3, ARL2, OXCT1, NOP58, PRKACG, SNRPB, ESD, SPECC1L, RAP2B, KIF4A, NAA15, SLC2A3, LIN7C, NAPA, SRSF9, CALM1, HMGB2, TAP1, OLA1, CALCOCO2,
PRPF4, EFTUD2, ATG7, NUP205, AFDN, KPNB1, KIF2A, ECPAS, ITGA6, ST13, HIRIP3, ACTBL2, SNX5, HK2, NEFM, WASL, RRAS2, IMPDH2, MAPKAPK3, DOCK6, PPIA, MTOR, IPO5, ANXA3, GSTK1,
USP8, IMMT, PSMC5, HMGA1, ATP6V1D, COPS5, PSMA6, PRDX6, SET, FERMT3, PGK1, ACO2, VPS33A, RAB21, IARS1, RPA2, HSPA1L, GLYR1, TNFAIP8, NUP93, GPC4, SMARCA5, CLTA, VPS4B, FBXO2,
TJP2, SEC22B, SMN2, CLIP1, VAMP8, OSBPL10, YWHAG, AIMP2, PDAP1, ACP1, EIF4A1, FGD4, HBA2, SSBP1, AP2A1, NOP56, RHOB, VPS16, PIK3C2B, LYPLA1, APP, VPS35, PNP, BAG6, RAP1GDS1,
ITGA4, HSP90AA1, COMT, RPA1, YBX1, BET1, TTC9C, RPS15A, FLNA, EIF5, GOPC, EPCAM, DARS1, TXN, SCRIB, SEC24C, ACTR3, VAPA, RIF1, DHX30, RPS26, MEMO1, SLC2A1, SAR1A, HNRNPAB,
EIF4E, RCC1, DDX42, PLEKHA5, STXBP1, EHD1, PSMC6, RSF1, PCP4, TPI1, PAFAH1B1, VAC14, ITGAV, ATP6V1C1, ENO3, SEPTIN2, CAMK2G, RPL35, NDUFA5, PABPC1, HNRNPR, TPM3, HNRNPA1, CELF2, STX4,
FCHO2, MAPK8IP3, CBL, BOLA2, NUDC, APC, HNRNPD, RACK1, ATP6V1A, BZW2, STEAP3, LDHA, KIF20B, ULK3, KIF2C, FAR1, VARS1, NAA38, PSMA7, RAB3GAP1, ERGIC3, PDCD6IP, DYNC1LI2, TUBB3, ITGB5,
PRPF3, RPL32, CKAP5, CD9, PUM1, PSMB2, NECAP2, ASNS, RACGAP1, GOLIM4, SEPTIN9, VCAM1, RAB2A, NUP155, MACROD1, PPP1CC, HRNR, RAB43, VCL, KRT10, PDHA1, NSF, MCM5, DRG1, SACM1L,
SARS1, RPL13A, LMO7, TARS1, RAB15, TOP1, EIF3F, SDHB, IQGAP2, RBBP4, PPP4R3A, HSPB1, CCT5, FLOT2, CDCP1, SCAMP3, QKI, LRCH4, RPL13, PRKAR2A, CDC5L, HNRNPDL, SNX2, TRAPPC3, IWS1,
EEF1B2, TFAM, GSTM1, PPP1R9B, PSMD3, LGALS1, CTNND1, VPS33B, CHD4, UBL5, SYK, NRBP1, STX17, POLR1C, ZFPL1, RPL27A, SSRP1, TLN2, PPIH, KHSRP, MARS1, RAB14, ABCE1, STAG2, ACTN4,
EXOC1, DCTN1, PPA1, ATP6V1G2, YTHDF2, HSPA6, AKAP5, INPPL1, APRT, ASPH, PCNA, RANGAP1, PRAF2, GALK1, ANKRD17, RASL11A, EIF2B4, PFN1, FARSB, ATG5, TUBB8, GPA33, NUP214, DDX17, SLC25A5,
VTA1, EIF3M, PRDX1, SEL1L, NDUFA2, ANKAR, GSTO1, RTRAF, HSPG2, EPS8, VDAC1, PRKACA, RFC4, MAD2L1, XRCC6, LPCAT2, AKR7A2, HNRNPH1, RBX1, TIAL1, CENPV, KPNA2, LGR5, KRT31, LDHAL6A,
ANKHD1, EPN1, MAPK14, PLA2G4A, IPCEF1, LRBA, RIMS1, EIF2B2, ACACA, LCP1, GPR161, GRB10, PLEKHA2, TOM1, MYL4, STXBP2, CTNNB1, ATP5F1B, NDUFS3, PTPN23, MATR3, UBE2N, CASK, YES1, RPS2,
PTGES2, PLEKHH1, RPLP0, PFKP, GAPDH, GNA11, TK1, GART, RAB33B, HBE1, PDS5A, PSMA1, RARS1, IGHG1, CST4, STX16, TXLNG, COPG1, ALDH1B1, STXBP3, ABCF1, SEC61A1, CCT4, SNAP23, GUK1,
MUC13, APOE, COPB2, FH, GDI1, PUF60, MCAM, RAB17, DNAJC7, OSBP, EIF4H, BLOC1S5, BYSL, PAICS, PFDN2, PRKDC, CHMP5, PAFAH1B3, BCAP31, ARF6, MYOF, BAG2, ATP5PO, H2AC1, MCM7,
NRAS, RPS15, CLTC, SMC4, GAA, ASAH1, PLEK2, ESYT1, MAPK3, CAPZB, COPS8, FN1, PRKCB, HSPA1B, ANXA11, EEF1A1, ZW10, VAMP2, THBS1, FLNC, MAPK7, HADHA, LRRC59, MCM6, TRRAP,
KIFC1, CSNK1A1, PPM1A, CHCHD3, GNB1, MDH1, ACTB, LARP1, ATP6V1H, HSPA5, ARHGAP8, VPS51, CLNS1A, SPATA24, RCN2, DDX3X, RAC1, RPS7, MYC, SF3B3, SYNJ2BP, SMARCA4, RPS19, SMCHD1, ARPC3,
MCM2, PGD, RBMX, RPL11, SNX3, KANK2, CD44, PALM2AKAP2, RABL3, VPS26A, TPX2, VPS37B, AKAP9, ZWINT, G3BP1, LRP1, PRKAR1A, MTHFD1, MAP1B, TRIO, HNRNPL, RRAS, APC2, EMG1, RPS23,
GRB2, PDCD10, GCN1, FKBP4, XPO7, UBQLN2, STMN1, DIMT1, H1-10, IGF2BP2, LMNA, DCAF7, CALR, MRPS28, EIF3A, HSPD1, SLC25A1, EIF2S1, CHP1, DSP, RPL5, DNAJA1, HIP1R, SF3A3, HLA-C,
MYL6, MRPS23, ATM, TLN1, TUFM, UCK2, SCARB2, IQGAP3, ILK, CSNK2A2, DGKQ, EP300, GOSR1, EXOC6, FYCO1, HTT, KRT16, TARDBP, UCHL3, XPO5, RHEB, CNTNAP2, RAB8A, ARF5, EIF5A,
GCDH, IGF2R, H4C6, RPS10, CTSH, RAB1A, CSTA, DDOST, KRT19, KRT6A, ATP1A1, TPR, DNM2, ATXN2L, EXOC4, PLIN3, ARHGEF1, PRKAG1, ANXA1, CPOX, RAB7A, EPB41L2, STIP1, CORO1C, RPLP2,
UCHL1, ELMO3, TRAP1, HOOK1, KARS1, GLRX3, ARCN1, ATP6V1G1, SEC23A, CCND1, MCM3, RPL24, PTPN1, AKT1S1, LONP1, TRAPPC4, RPS16, AURKB, SLC30A9, HGS, RAC2, ADRM1, MIF, PEBP1, PSME3,
DTYMK, GTF2B, SNPH, PKN2, EPS8L3, SFT2D3, MRPS6, VPS36, POLR2C, TUBA4A, EXOC3, ARHGAP35, DIDO1, COBLL1, CPSF6, ADD1, ACOT13, RPS5, MAX, SEC61B, HSPE1, XPO4, GMPS, BAG3, YWHAQ,
TOMM34, ANGPT2, YWHAH, CLIC5, TEC, NARS1, CCNB1, EXOC8, SPTAN1, RAP1B, FEN1, ERC2, EIF4G1, ACOT11, STAT1, HSPA8, EXOC2, NAPG, SLC25A3, WASF2, RAB35, MAP4, ATP6V1E1, PSMG2, CDK2,
ARAP1, RAB11B, RAB10, PHB2, EIF2B3, RPL31, SGK3, PTP4A1, CSE1L, HBG1, H3-4, KRAS, SND1, ECSIT, KIDINS220, COMMD3, RPL10, SNX4, LRP10, STAM, RHOT2, SQOR, UBR4, SKP1, ELAVL1,
CDIPT, SLC5A3, GNAS, GOSR2, CDC42, SRP9, RAB6A, MAP2K4, SDCBP, EIF3D, AARS1, MBNL1, DOCK5, ITGA5, ACAP2, AP2B1, CANX, TYMS, PTK2, PSMG1, PARP1, DSTN, ACSM3, VIM, TP53BP2,
BAZ1A, EIF6, ATP5F1A, HADHB, MYO1A, MOGS, HLA-A, AKAP11, HNRNPU, VAV2, GIGYF2, CNN2, TJP1, ATP1B3, FAU, GNB1L, FRMPD3, STOM, DDAH1, RPS4X, MRTO4, PELP1, PLEKHG3, PI4KA, ILKAP,
RAPGEF4, IPO7, CPSF7, NDUFA9, RAN, PRMT5, CRISPLD2, AP2S1, RAB5A, TWF2, CLASP1, TKT, BAZ1B, GRIPAP1, PDLIM5, BLOC1S6, ANXA4, ITGA3, ARPC4, PLCB3, CIRBP, MYBBP1A, AK2, DGKK, CCT2,
MYO1C, RPS6, NTPCR, CCT6A, EIF3K, VAPB, DPYSL2, SNRPA, IQCB1, PGAM1, SF1, PRKAR2B, CALU, SMAD2, ADAMTSL4, NPM1, SVOPL, ZYX, MSN, CSNK1A1L, SIPA1, QDPR, DOCK1, SCFD1, EIF3L,
RPS24, PDHB, PLEKHA7, ALYREF, ATP6V0C, PDIA6, GLUD1, G6PD, TRIM24, RPS21, MTUS2, RAB23, FDFT1, DNMBP, HNRNPM, SUB1, MAG, SMC1A, RPL21, EIF2D, EPHA2, ACTC1, LYPLA2, EBNA1BP2, RAP1A,
DYNLL1, PRRC2C, ERLIN1, UBE3B, PCMT1, RAB5B, SEPTIN11, PSMD11, SEC23B, RPL7, RPS6KA5, PITPNB, RALB, YWHAZ, FLNB, ETF1, APOBEC3C, BCCIP, VIPAS39, VPS29, AGK, SYNE2, RHOA, AIDA, SLC2A14,
PPP1CB, DDX6, VPS28, GSK3B, SEPTIN8, CLIC1, GEMIN4, SDF4, SCP2, TXLNA, RPL22, RAVER1, FUBP3, SRI, EXOC7, ANXA2, GH1, CHMP1A, TERF1, SCAMP1, PDCD5, PPP5C, AKR1C1, RSL1D1, PPID,
SEPTIN10, CPNE1, AP3D1, DDX18, MSI2, UBC, KRT2, FASN, SEC16A, HNRNPF, VDAC2, FNBP1L, RANBP17, USP9X, H2BC11, SYNCRIP, SRP14, CKM, UBAP2L, TUBA1C, SNRPD3, PMVK, STX18, SMC3, LARS1,
RBM3, RPL29, VCP, HLA-B, S100A8, STRAP, PYCR2, GNAI3, PIN1, ARL8A, NXPE4, SMC2, ANP32B, HDAC1, TBC1D4, GBF1, MAPK8, NSMCE3, PTGES3, CFL1, PLEKHF2, ZWILCH, IGF2BP1, DIAPH1, RABEP1,
RPL23A, PSMA2, PTBP1, STAMBPL1, HNRNPA3, PCM1, RPL14, PRPF8, UBE2L3, ATP5ME, RPS14, COPZ1, BIN1, GOLPH3, RPL4, DAB2, ACAT1, EZR, ATP6V1B2, RBM12, MCC, KLC4, SRM, ACLY, SLC25A33,
NCBP1, CDC42BPB, RPS11, SNRNP70, RPL17, SNX13, SWAP70, IKBKE, H1-5, TBCB, SNU13, ESYT2, SIGMAR1, DRC4, PICALM, ABR, MAPK1, HNRNPK, PPP3R1, LASP1, SLC7A1, AURKA, AJUBA, CPLX1, CLTB,
ASPSCR1, ANKRD11, SNRPD2, S100A7, PDCD6, SNRNP200, HNRNPA0, UBE2M, BUB3, UBE2NL, CNOT1, SLC1A5, WASHC2A, LSM12, PCBP1, SYNGR2, PEA15, EIF2S3, EIF2B1, HNRNPH2, MRPS34, PCP4L1, TUBB4B, RAB19, CNPY3,
ATP5F1C, TIA1, GET3, PLEC, RPL3, FLG2, TUBA4B, MRPL19, MYO7B, RRBP1, PRMT1, STAT5B, DCTN3, H1-4, MDN1, RHOT1, DECR1, PHACTR4, ITGA2, DNAJB1, KRT9, CAP1, CCDC50, ZFYVE1, EEF1D,
MARK2, CMBL, ILF2, RPS28, RPL7A, RNH1, ATP6V0D1, SNAP29, PHGDH, EIF3B, PGAM5, YWHAB, CAPN1, LDHB, PRKACB, STARD5, RPL6, MVP, COG4, KIF5B, RAB18, KRT8, ANXA5, RPS27, TAGLN2,
LAMP1, RPL15, AKAP1, RAB13, TNPO1, VAMP3, PRKG1, RPL38, ITGA11, MACF1, RPL36, RSU1, USE1, NCAPG, SHB, RCC2, TUBA1B, SRSF3, IPO4, EPRS1, PSMB6, BPNT1, CDK11A, TALDO1, RPS13,
TUBB, NAP1L1, ERLIN2, ERGIC1, SNRPA1, PSMB1, RALY, CDK11B, PCBP2, EPB41L1, IQGAP1, H2BC12L, PRKAB1, AKAP7, NUP188, TTLL12, RMND1, NUCLEOLIN, SH3BGRL2, MDH2, PPIL1, DUSP3, CCT7, RPL30, EPS8L2,
MSR1, CRKL, HSP90AB1, GALE, STOML2, PSMA3, ANXA9, DDX21, SNRPE, AP1G1, PRKAR1B, AP2M1, DTD1, HMGB1, TFRC, PIK3R4, CALB1, VASP, FBL, RPL12, CHD3, RPL8, CTNNA1, LGMN, CSN3,
SEPTIN14, RPL28, AP1M2, NUDT21, SF3B1, CORO1B, DLD, UPF1, RPS25, PLA2G4B, BCAP29, RAB9A, NAV3, RPS3A, NAV2, DDX39B, PHB1, TRIM28, CCT3, TRAF6, ADAM10, NAT10, MYH9, DSG1, AGFG1,
COPS7A, CLASP2, ALDOA, DST, EHD4, TOMM70, COPB1, AKT1, ITGB1, PRDX2, DDX5, CKB, SNX1, ANXA6, PSMB3, RBM4, COPE, USH1C, EPB41, TRIM21, MACROH2A1, KRT5, RABAC1, CDK4, DAZAP1,
VAMP7, CHMP2A, CEP290, DYRK1A, ARL1, RPS20, SEC31A, IST1, STIM1, BMP2K, PITPNA, COPA, SNX12, DDX47, RPS8, ESPL1, NSUN2, PSMB7, TGM2, RANBP1, RABL6, SRSF6, SEPTIN7, WASHC4, CKMT1A,
DCD, PTPN11, RAB12, SSB, ANXA7, ENO1, MYL6B, EEF2, GSTP1, NHP2, HNRNPC, MYL12A, PKM, EIF1B, FUS, MOSPD2, RUVBL2, GJA1, PSMD2, AKAP19, GDI2, HNRNPA2B1, CAPZA1, PRPS2, PTTG1IP,
AP2A2, RPN1, RAB5C, CAD, PFKL, HBG2, CACYBP, GNAI2, RTCB, MRPL16, SDHA, HCFC1, PIP, PRKCD, GPRC5A, SERPINH1, YWHAE, PRDX3, CAB39, TMED10, LTN1, MRPL43, PDCD4, C1QBP, TCERG1,
JAK1, STAT3, FUBP1, CSNK2B, H2BC13, PABPC4, MRPL13, STAG1, BROX, KIF1A, ILF3, AGR2, EEF1E1, CCNB2, KRT18, RPL18, PSEN1, DHX15, HSD17B10, NUP210, EPS15, SGPL1, PDS5B, SLC25A11, CYCS,
RPL23, PPP1R7, XPO1, RPS9, PSMA5, TUBB6, CDK5, EIF3E, FLOT1, EIF4G2, STX5, CDK1, EIF5B, PPT1, UHRF1, PAFAH1B2, ECH1, VPS18, PDE4DIP, RPSA, HP1BP3, EIF2B5, GTPBP4, PYCR1, SLC3A2,
SRSF1, RAB3C, AP1B1, CCT8, IGF2BP3, CHMP1B, EDC4, DCTN2, PPP2R1A, TUBA1A, SUPT5H, PPP1CA, COG3, HEATR1, UBE2K, STARD10, COASY, EXOC5, AHNAK

Gene set: MAPRE1
microtubule-associated protein, RP/EB family, member 1. The protein encoded by this gene was first identified by its binding to the APC protein which is often mutated in familial and sporadic forms of colorectal cancer. This protein localizes to microtubules, especially the growing ends, in interphase cells. During mitosis, the protein is associated with the centrosomes and spindle microtubules. The protein also associates with components of the dynactin complex and the intermediate chain of cytoplasmic dynein. Because of these associations, it is thought that this protein is involved in the regulation of microtubule structures and chromosome stability. This gene is a member of the RP/EB family. [provided by RefSeq, Jul 2008] (NCBI Entrez Gene Database, 22919)
Link: http://www.ncbi.nlm.nih.gov/gene/22919
